# NANOG (Nanog homeobox) (part 3 of 6)

Organism: Homo sapiens
Source: GTRD 20.06
Method: at least one ChIP-seq meta-cluster of the factor in the promoter, -1000 to +100 bp from the transcription start site

Bound genes, continued:
SLCO3A1 TIMM17B PATL2 VDAC3 DNTTIP2 AL392048.1 HIKESHI LYPD1 STARD7 COL4A1 ARMCX5-GPRASP2 CCNJL LINC02610 ZNF609 AC008738.6 ENSG00000264148 RNF145 ASIC2 LINC00698 DGUOK-AS1 ENSG00000226330 ENSG00000257920 DENND4C PRCP NDST1
LPIN3 ENSG00000272752 CYB5R3 TOLLIP DEPDC5 CHN2 RAB21 TERC BTBD10 GJA5 SLFNL1 LYRM2 POLR2E FSD1L MTMR7 RIIAD1 TMCO6 CCL27 FAM114A1 ENSG00000158169 SLC16A4 MYBBP1A ASTN1 AL356133.2 MT-TR
ENSG00000259413 DHPS OBSL1 TEX10 ATAD2 ADGRF3 ENSG00000279166 SPICP5 DMP1-AS1 TIMM13 CCHCR1 BCL2 ZKSCAN8 TRIB2 MRPL55 GABRA1 AKIP1 UBE3D EFCAB11 RHBDD2 PJA2 ENSG00000253335 ENSG00000239969 LSM12 TIMM9
ZNF805 OR5H5P PPP3CB-AS1 TBX15 IRF6 CLMAT3 RUFY1 DNAH11 CALR3 KCND3-AS1 PIMREG GEMIN5 CHRNA5 CHSY3 TAAR6 RNVU1-4 BFAR AC098934.4 NAF1 ENSG00000263620 LINC01750 ENSG00000263884 ANKRD9 FUS H2AC6
FZD8 KLHL31 NINL ENSG00000177337 ENSG00000279415 MAK16 MTERF2 ABHD16A LOC112268411 TTTY14 RBFA CLSPN GRN AAMDC BRAP ADRA2A BET1 NOL11 ZHX1-C8orf76 ENSG00000200084 GTF3C6 ENSG00000215452 VPS25 TTK ENSG00000256632
PAN2 PKN2-AS1 BBC3 NFATC3 OSR2 SLC35B4 GUSBP5 ICMT-DT AC069213.1 LDAH LEPROT PSORS1C1 TMEM14A PABPC1L ENSG00000232701 GPR183 TRIM69 IFT27 GNG8 LINC01484 ZNF32 ATPSCKMT CCDC59 LNX2 EFCC1
DST KIF5C UGGT1 TMEM167B LRRD1 NADK2 TMEM263 PROC ZNF30 AC011731.1 LANCL1 TMEM139 GDF6 BCYRN1 ATP6V0D1 DSP ENSG00000257225 ZBTB2 C20orf204 WASHC2A GRIN2B RNF7 ENSG00000249519 RSPH4A MIR193B
LOC105370969 RPS9 PCDHB2 FKBP2 TPST1 ZNF200 JAM3 NCDN SLIRP-OT1 ENSG00000238250 IQCJ MIR490 C11orf58 DEPDC1 YBX2 ADAMTS14 C11orf91 NOCT ENSG00000220804 ENSG00000264116 TMX2-CTNND1 ATG10 ENSG00000264545 PRKAR1A TMEM221
PDCD6 MLYCD SLC38A4 RBBP8 WEE2-AS1 MIR4285 HM13 ENSG00000267417 ZNF526 BX323046.1 ENSG00000250496 ZNF646 TYK2 TAGAP-AS1 GCH1 PBXIP1 SNORA48 SCAF8 ITLN2 ZC3H10 ENSG00000280987 PHF21B RANBP2 ARHGEF37 ADRA2B
PUM1 BPTF ATP5IF1 GLRX AC012313.7 EPS8 SHROOM3 LMAN2L RBL2 GAS5 RN7SL841P ENSG00000175604 AL356859.1 ESCO2 CHUK YAP1 SUZ12 ZNF586 LMX1A FABP7 RGMB ENSG00000221406 NAE1 NFKBIB MDP1
ENSG00000279407 AL589843.1 ENSG00000141858 ENSG00000258017 RREB1 FCHSD2 SH3PXD2B LINC01779 UBE2M AC021979.2 DDX41 AP001107.2 RAB38 ENSG00000228262 FZD10 ENSG00000217372 TRAV30 ANKIB1 TIGD4 NARS1 SNRPF-DT UFD1 AMPD3 ANKRD26P4 ENSG00000235888
MAGED2 FRG1HP RPGRIP1L PTPN11 EPIST SYN1 ZNF517 ABHD17B IL12A-AS1 NTM RTF2 SNRPA1-DT PARVG GID8 RNU4-1 EEF2K SLC35F4 ENSG00000255439 LINC01558 SMIM26 ENSG00000268620 CEBPZ ZNF684 CDK19 NEDD9
ACAP2 COPS9 LENG9 AC051619.4 AC004895.1 C8orf58 SUGT1P4-STRA6LP-CCDC180 LOC101928008 PLCG1 KRI1 HERPUD2 SRD5A1 PSMG2 APTX SLC37A1 SPRED3 TMEM116 GALNT7 ZC3H12A ENSG00000243832 ENSG00000233509 CLGN ENSG00000230992 CP ENSG00000260806
ACSL3 ENSG00000229671 ENSG00000272734 RPL13AP20 HOXB9 PLCD1 WDSUB1 AC053503.5 PYGO1 KATNA1 FBXO9 TFIP11 ENSG00000253348 PRP4K CA8 MAN2A1 ARHGAP11B-DT BACC1 ATP6V1D EXD1 SAC3D1 RNU6-89P AVPR1B-DT CEMP1 KHDRBS1
ATP5F1E AC068580.1 ENSG00000280435 RNF19A ENSG00000273004 MOGAT3 HEXIM1 CORO1C ZNF12 SRP14 CARHSP1 TMEM184B PCNP C1QL4 ENSG00000235501 TBXA2R FER SNORA16A MT-TS1 AC007250.1 TSPAN13 ZNF783 ACOT13 SPX DNAH9
APLNR PRRX1 XPNPEP3 REL-DT TFEB EPM2AIP1 RORA SLC52A2 MEAF6 LINC02507 SGSM3 ACOX2 AGFG1 ZNF384 PFN1 ATP6V0D2 PRSS23 UBE2L3 RPTOR BAX ARHGEF26 ZDHHC6 ENSG00000119812 ENSG00000270136 TFB2M
TRGV9 H1-0 UTP11 TAF1B ARL8B USP39 SPATA17 CD300A HOXB-AS1 RTP3 ENSG00000279845 ANKRD6 ENSG00000257052 IFT46 GUCD1 RASGEF1B PAAF1 YLPM1 KRT75 MARVELD2 SEMA4C FAR1 MRPS31 E2F2 NDUFAF4
ENSG00000280154 ENSG00000275198 ENSG00000276496 RERGL ITGB5 MAP4K5 ENSG00000223734 ZNF692 ENSG00000260156 DISP3 SESN1 ARHGEF15 PPME1 RASA2 IFIT3 MAIP1 ROSSALIND TMTC3 TNNI3K C2 PATL1 MT1X DRC8 SAP18 VPS29
WTAP ZNF256 AC103702.1 CSNK1G2 CBX7 LOC107985122 HILPDA DHRS13 ENSG00000240524 RN7SL297P STKLD1 PTPN14 ENSG00000278050 LINC01144 DPY19L3-DT TMEM268 RFX5-AS1 PSD4 LINC01625 ENSG00000226435 TBC1D4 TOMM20 MSH5-SAPCD1 TRNP1 TGFBRAP1
RAB13 UQCRH CCSER1 ENSG00000279497 PRC1 TJP3 HNRNPD RPL27 TRIM67 ZNF70 AL022313.2 SRPRA TRIM59-IFT80 MIR4694 CRYBA2 ENSG00000279698 TSR2 HOTAIRM1 SHFL KNDC1 ZFAND2A-DT COQ5 DEPDC1-AS2 ENSG00000223768 NAALAD2
AL449423.1 C3orf52 LINC01686 SPOCK2 BMP2K-DT H4C13 MPHOSPH6 ENSG00000233643 LINC00240 NUP205 TCOF1 ZIC4 IBTK EFL1 LRRIQ3 CEP15 DOCK7-DT TMEM87A KIF3B TRIQK ERV3-1 ENSG00000159712 ZFY UBE2N NADSYN1
CCDC117 LRRC3 RN7SL51P MORF4L1 ARHGEF10 DLEU2 CYRIB EPCIP-AS1 ARID2 RTN4R ENSG00000272888 NAGPA TRGV3 RALGAPB ABHD14A-ACY1 DYNC2I2 AC104825.1 RNF185 YIPF4 MICU1 APBB3 TAP1 SLC9A2 PCED1B-AS1 FBXO31
JAG1 LOC102546299 PEAK1 ENSG00000272931 HIBCH PRAC2 LINC01091 NTAN1 CSPG4 ENSG00000224128 RNF220 SECISBP2 SMPD3 GTPBP3 ENSG00000226965 RESP18 MBTD1 SLC47A1P1 USP34-DT TBCK ZNF611 TLX3 AL592494.2 MDM2 NEK2
EPHA5-AS1 IKZF4 LINC01586 POLK TTYH1 APP RPS6KL1 RAB3IL1 MRPL10 MN1 CECR3 THAP10 CDADC1 ENSG00000255280 NCOA2 APOBEC3H TFG TMEM14B-DT VSIG10 TBX5 ENSG00000250622 AC010280.1 RHOBTB2 PFDN6 ZEB1
PLA2G4E-AS1 MUC12 DAZAP1 ARHGAP20 MED20 TRMT10A WFDC10B ENSG00000273249 C12orf75 MRPL15 LOC102723324 PER2 ENSG00000273674 NDUFA6 TAF13 ENSG00000227295 AC026523.1 ENSG00000237938 SAMD13 SLC30A7 RAVER2 VWC2 NAA38 FADS3 UVRAG
FAM161A RBM15-AS1 SRM WDCP SNRPC TRDMT1 ATP6V0B ENSG00000174840 ENSG00000261832 TMCC2 SH2D3C CCDC61 GDF7 RPS26 DDIAS PSAP MED24 PSMB8 PRPF6 AC022306.2 NABP2 BCKDHB RABGAP1 LOC124903031 TSN
RFC1 LRP1B AGA CLPP CRISPLD2 HACL1 TMEM123-DT SLC24A1 CHDH AL161668.1 ENSG00000264458 DCP2 WIZ SLC11A2 DIS3 ZNF625 ENSG00000229068 ANKRD23 ENSG00000277922 CCDC87 TOE1 AEBP2 ENSG00000228261 SEPSECS MEIS1-AS2
CDC37 ING2-DT NODAL MYO6 PEPD PMFBP1 ENSG00000272524 MIR3678 CEP295 DUSP3 ZCCHC24 ENSG00000176700 ALPL ENSG00000271474 B3GALT6 DUSP10 WDFY1 BNC2-AS1 ELMOD3 GGCT SLC9B2 ENSG00000280277 GPHA2 ZNF93 RASSF10
LINC02614 DNAI7 FAM120A TRAJ40 AMN1 HIRIP3 KCNG3 ENSG00000255517 C1orf21 ELOVL1 ENSG00000282996 MEAK7 PTGES2-DT BRSK1 C3orf38 IVD KCNJ5-AS1 NR3C1 STT3A-AS1 HTR7 AKR1B1 AC092171.4 PCNX4-DT ENSG00000257582 DEPDC7
MIIP TFCP2 ENSG00000273084 BCL9 ENSG00000204060 WDR5B ZCCHC12 YIF1A TCTN3 INCA1 AC012508.2 NAA80 TLCD2 METTL1 LOC124904411 CDCP2 DNAJC19 NHLRC3 PPFIA1P1 SNCAIP-AS3 ENSG00000270980 CYTH1 GOT1 ENSG00000269139 GLRX3P1
THBS4-AS1 PEX1 PSMB10 BCKDK LINC01690 ATG16L1 AL049796.1 RAP2C-AS1 ENSG00000279161 C1QL1 SOX2-OT SEMA3D TRAM1 TMEM135 ENSG00000256310 ENSG00000227163 LINC-PINT ZNF839 PRCC AC005229.4 RPL5P12 TESMIN LOC124900238 PLPP1 KAT6A
RRAGC-DT ACO2 SDCCAG8 DDX39B-AS1 GLUL LINC02165 AP2B1 AOAH AC078802.1 LOC105375483 C1orf94 RPS25 GGA2 ZNF106 CHEK2 LINC01235 ENSG00000225806 ENSG00000267475 TMEM51 DNM1 JMJD8 USP22 IGFBP3 PRLR AC073842.1
ENSG00000259522 RNA5SP373 ILDR1 INTS15 EIF4E2 ECHDC1 ENSG00000259685 AL390037.1 AC008764.6 A1BG MIR3193 ENSG00000202360 WASHC2FP LCMT1-AS1 GSTO2 RBM46 PIK3CA-DT LOC124900339 ENSG00000232903 HTD2 PREP XRRA1 ZNF28 ABCF3 MIR1284
USP14 ENSG00000258384 NIBAN3 ENSG00000265794 CYP24A1 AC010761.6 RARA PYCR3 OLFM3 CNOT12 LINC02192 ANO7 TMEM114 RPS11 ETF1 COX8A PGR RNA5S17 AC099786.1 ENSG00000271654 SORBS3 SCD5 POPDC2 TMEM242 IFITM2
ENSG00000224448 UBE2J1 PPM1K PPIL4 KLC4 CEP126 ECHDC3 VMP1 MEGF10 LINC01356 CAMK4 ENSG00000273570 HES3 ENSG00000277602 TRAPPC6B MIR320C1 LINC00910 LRRC37A11P SEC24B ARHGEF16 RDH10-AS1 TGM6 NCAPG2 ZNF398 GFPT1
NFKBID MYBPC1 RNA5SP222 SIGIRR FXYD7 ENSG00000120341 NDUFB5 KLHL28 SYT6 AC100827.4 UBA1 ENSG00000253434 FAM120B AL133372.3 GLUD1P3 ENSG00000234001 LOC403312 CLDN10 SFN FAM177B AL022157.1 RNF157 KIFBP FAM24B AC068205.2
TXNDC11 NPRL2 ENSG00000252850 EHMT2 UBE2A DOLK ENSG00000228681 ADAM19 LOC100505942 ENSG00000253445 CHLSN ZCWPW1 EID2B CA11 TAGLN CYP2R1 PSIP1 ENSG00000266969 LAMA3 ADARB2 ENSG00000257488 CNKSR1 CBY1 FGF14 TJP2
ENSG00000277583 TOGARAM2 FEZF1-AS1 CADM2 OTX2 CMKLR1 SYMPK INSIG2 TTC39A GATD1-DT RPL13P5 ENSG00000267120 DDX39B ZNF860 ENSG00000261514 CMTM3 ENSG00000164616 PPAN-P2RY11 DKC1 STRN3 MT1IP RPS2P31 ZNF214 SNX27 AL360182.2
RXFP3 SMUG1 ENSG00000249679 MYO5B LMTK3 FOXD3-AS1 BEX2 ANGPT1 VPS35 DESI2 ENSG00000257921 RBM6 TATDN3 EFR3A IPO5 AC079793.1 PARVA ARHGAP27 AC018730.1 MRPS24 ANAPC16 FAHD2A PARS2 ZWINT STARD3
ENSG00000283590 ENSG00000259635 DNAAF1 ENSG00000163156 DMRTA1 CPXM1 SPTLC1 ENSG00000232546 RGS5 C6 ENSG00000215110 ZNF774 EML1 ALDH1A3 Telomerase-vert ARF6 ENSG00000215067 HOXC5 AL513320.1 AC093248.1 AC127002.2 ENSG00000257135 NUP54 MYB ZNF8-ERVK3-1
HDDC3 EXTL3 ENSG00000264775 AL161757.3 OVOL1 ENSG00000151611 ENSG00000267335 ENSG00000214908 SLC4A11 BRPF3 EYA2 PDE9A HES1 AP1S3 ENSG00000275448 TTC19 PRDM11 AC112907.1 DDB2 ENOX2 CHKB-CPT1B MEOX2 ZBED3-AS1 RPS20P29 MRPL18
TMEM41A XPOT NT5C2 TEX264 MAP3K14 ASGR1 AC231533.1 LTO1 ENSG00000231856 AC007228.1 PCNX4 NUP155 PPARG ZMYND15 MYO19 MBD1 LINC01800 AGPAT1 RAB3GAP2 LOC101929408 TET1 ARIH2 BTBD19 AIMP2 YTHDC1
AC023790.2 ENSG00000260093 SFRP1 GABRG1 MAN1B1-DT KLHL22 ANKRD33 CZIB-DT DUSP1 PPP2R2D RPF1 G6PC3 AC040934.1 SLC22A4 ENSG00000198106 AL161757.2 TMC5-AS1 RPL13A ENSG00000258186 SRRM5 CRACDL CDK12 IGF2BP2 SYT9-AS1 TULP3
ZNRF3 VRK1 MMEL1 STX6 GTF3C2 DYNLT2 ENSG00000244239 FASTKD3 ENSG00000283515 STXBP2 B3GNT7 ZFP36L2 YARS1 ADGRL3 SOCS2-AS1 MCM4 AC092807.2 NOL8 PCOLCE-AS1 MIOX ARMH2 ACAD9 CALM2 RUVBL1 RASAL1
FASTKD4 CLCN6 LOC101928894 ITGB8 HERC1 PEX26 DSCC1 TEX2 WDR74 GRIP1 LINC01168 GRIA4 SEPTIN4 RAPGEF6 FLVCR1 MVP SETBP1 ZSCAN9 RNPEP ENSG00000242960 B4GALT4 ENSG00000258810 DLGAP2-AS1 SKOR1 DHX15
ZCCHC8 SLC16A14 AGAP2-AS1 KIAA0408 ENSG00000259285 PHYHIPL ADAM15 ATP5ME CLN6 SELENOS SH2D5 ENSG00000064489 RNFT1-DT PRSS30P SPTSSA ENSG00000255073 PPDPF PURPL RAB5C MMP19 RFC5 CFAP157 C1orf56 GOLGB1 PDK2
HS3ST3B1 B3GALT4 DUS3L DDAH2 ENSG00000260526 GPATCH3 PDCD10 SNX14 LINC02223 LINC01600 ADAMTS7 PHF3 LINC00616 DNAJC10 ENSG00000225264 MIR302A MIR181A2HG ZBED3 UCK1 PREPL COA6-AS1 DYNC1I2 HSD17B11 ENSG00000232983 ZNF169
MAST2 LINC01115 LOC105375924 LRRC8A SPINK9 PGLS-DT GGPS1 LINC02168 FCSK GGCTP1 U91328.2 CEP68 ENSG00000270761 SPACA5 AP003393.1 DSTN EIF5A2 BRIP1 ZNF542P MIR302C RBM22 MIR99AHG AARS2 KDM3A TAPBPL
SPATA4 AXL CLCF1 FRG1-DT SCDAL ARSL AC138207.4 HMCN1 VAMP8 BAHCC1 RNU4-89P KLK10 LINC03002 EXO5 VSNL1 EPN2 CISD2 TRMT10B TRIM2 LOC375196 RSPO3 PDCD4 STK11 SMIM32 AL590714.1
GRK3-AS1 SEC61G-DT TIMP4 RPS3A TSEN15 CILP2 LRRC34 DRGX IDH1 RBP5 SPAG5 ZNF540 PTPN4 LOC100506869 ROBO1 MARCHF2 AC097487.1 AC027644.3 AL662844.4 TIA1 RN7SL150P ENSG00000272677 PTRH1 AC092675.1 EOGT
ATP2B1 COPS8 TCP1 SACM1L TMEM70 TSC1 AP000477.1 MET STK17A SLC2A12 AC009133.2 PGS1 LINC02522 ING1 C9orf43 AUNIP ENSG00000279809 ENSG00000261485 BAG2 KCNH7 GPM6A VMA12 CUEDC1 MRPS23 OTULIN-DT
ZKSCAN5 TNFAIP1 M1AP NDUFA2 ACAP3 CDIPTOSP TIMM21 ENSG00000283635 LOC101929536 EIF2S1 ENSG00000237797 TTC33 ENTPD7 KCNA6-AS1 ZNF599 ENSG00000203363 FBH1 TENT2 NAGLU MUC15 AC003986.1 HPS3 ENSG00000242151 SLC20A2 GCC1
SLC25A18 ENSG00000248925 ENSG00000124593 PGPEP1 GREB1L-DT CALHM6 FRZB GPR141 ENSG00000224637 TUB PDZRN3 AP003500.1 PSMD10 LSM8 PAIP1 ENSG00000233246 CACNA1D TMEM167B-DT UCHL5 KIF23 ENSG00000263809 ATP4A SLC35F1 TSACC MOGAT1
CACNG7 HTR1A PCCB LRRTM4 SPIN2B CERKL HSD11B1L NCBP2AS2 LEMD2 AGL VPS50 ASB5 ENSG00000235910 ODAD2 STPG1 PLEKHA1 OGT PDCD6IPP2 GOLIM4 WDR86-AS1 TLR1 NOC4L ENSG00000233225 ING2 DRD4
UBE2Z HDAC5 TPH2 NR1H2 KPNA2 AC015912.3 FOXD1 SCP2 AARD TXLNA ANKRD10 ENSG00000280893 PFN2 XXYLT1 OLMALINC SYCE2 TRAF3IP2 ENSG00000214826 PFKM RNF130 ENSG00000255864 AC007036.3 NOC3L RN7SKP130 SCUBE3
RETREG3 RNU6-784P ENSG00000267059 ENSG00000203435 CLNS1A ELP3 ASF1A ENSG00000250049 TMC8 ENSG00000253172 ENSG00000224311 C1orf105 GFI1 HOATZ EXOC2 TTLL1 WSB2 CSTF2T RB1CC1 ENSG00000264920 NT5DC1 PTGES2 UBA5 EPB41 ZNF219
AMN1-AS1 GNG3 SMG6 SLC38A8 OBI1-AS1 ZFHX4-AS1 MIDN RCHY1 ENSG00000172014 CKS1B ERAP1 EVPL DBIL5P ATXN1 MIR638 LRATD1 AC126773.3 RNY1P1 CCDC198 TM4SF19-AS1 ZNRF1 LINC00458 LRBA MCIDAS PIGB
IFT74 PIN1-DT PARD3 TIPARP EIF3M TUBA1A MTND5P10 WDR6 RASAL2 SLC41A1 SMG5 ENSG00000234177 NKX2-2 OGFOD3 ARGLU1 CIZ1 ENSG00000253086 AGBL5-AS1 AC111170.1 RFNG DDX12B ENSG00000238287 GYG2 ENSG00000279410 CAPN2
ENSG00000272853 ENSG00000223815 SAXO5 ENSG00000228801 RAB29 S100A13 LINC02831 C12orf56 SLC4A1AP POU2F2 INO80 KCNJ10 PRRC2A NUCKS1 ABT1 ENSG00000276991 ENSG00000233190 SNCA-AS1 ENSG00000234567 ADAT3 AC090206.1 SEZ6L2 LOC124900193 SOX6 ENSG00000227799
AL591845.1 LRRC4C PROSER2-AS1 ANKRD39 TSPAN31 BAG4 ENSG00000267360 CBX8 PPP1CA FOXC2 FAM171B PPP2R2B-IT1 DCAF12 PSMA3 LYSMD1 DIAPH3-AS1 LINC02731 PTPRU ENSG00000279725 SLC22A17 CCDC83 DENR PLCH1 ZNF252P AC007405.3
RBM19 KRTAP19-5 LOC124904890 ENSG00000259115 LAMC2 AC023310.4 SLX9 H2BC12 ENSG00000166848 MTHFSD EFS PTS DIO2 TRIM14 EPB41L4B AF129075.2 GAS1 CUL1 ENSG00000272693 GPC6-AS1 PCMTD2 RCOR2 ENSG00000277553 CREM UQCC4
SERPINB9 YWHAQ PAG1 EFNA4-EFNA3 IGFL4 TANC1 LINC02764 AC010997.3 EPS15 ENSG00000234690 MTMR11 EMB AL590302.1 SHISA3 SOWAHB ENSG00000255730 RPS27AP4 ABCC5 AC027702.1 STYXL1 CNTNAP2 AURKA ACTMAP AC211476.2 ENSG00000283151
CLK4 PDRG1 ENSG00000278292 ZFP64 FARSB KNSTRN CELF1 ARSK ZKSCAN2 ENSG00000241754 RARS1 GCDH TIMM10B SHD TAP2 NAA16 GPD1L DCAF13 PPM1E PDXDC1 MRPL48 MAPK8IP1 IPPK UBE2V2 LRRC42
DTNB PNPT1 SLK CCDC82 AL031666.3 TLE1 TMEM138 GALNT11 SLC25A5 TRIM17 VRK3 KLHL15 ENSG00000280187 ENSG00000249157 RAB14 CPEB3 ABCF1 RABGGTA ENSG00000237923 APOBEC3B-AS1 PRRG2 MYL6 AC073987.1 CDC27 KCTD16
TECPR2 SLC48A1 KIF23-AS1 ENSG00000270347 SQLE-DT PPP3R2 ENSG00000271938 ENSG00000233825 CHD6 EGR4 TMEM17 MICAL3 BCAT2 POPDC1-AS1 PPP1R13L RPAIN RFTN2 DZANK1 DNAJB2 TAGLN3 PLCXD2 ACSBG2 TPBG FSAF1 LINC01960
ENSG00000254244 PCDHB7 FPGT-TNNI3K MINAR1 CTDP1 STK36 TMEM132D ETNK1-DT TAOK3 CHMP2A GANC FSIP1 AC002310.2 ERMARD TMEM175 ARID1A GALM GPR137 GABPA RALBP1 RMP64 PARPBP ENSG00000253563 PPID TTYH2
HSPA2 AC021188.1 SYT7 TRMT6 SEC23B ERCC1 ENSG00000227482 MEN1 ENSG00000230530 BSDC1 PPP1R8 LINC00707 ZNF677 CHKA AC068987.2 DYNLRB2 ENSG00000234352 ZNF613 SIPA1 ENSG00000260170 LZIC FBXL12 Z82244.2 PEDS1-UBE2V1 UST
ENSG00000258655 ENSG00000253182 CACYBP DDX11-AS1 MLNR RASGRF1 MCOLN1 AC000403.1 CCDC42 MIR512-2 RPRD2 RAB5B PDP2 AL031432.3 PAFAH1B2 GTF2F1 AL023803.3 RFC3P1 CTF1 ESPL1 CCDC137 CNOT7 TIPIN TAF4 RAB11FIP5
ENSG00000273184 ENSG00000233836 ZNF562 LOC100419692 YAE1 RN7SL736P MINDY1 MTMR2 KIF26B-AS1 SNHG4 NFATC4 NUP50 JADE2 AC093152.1 ACBD3 ENSG00000240429 ENSG00000251521 GRM8 RELCH ZNF850 ELMO3 AL035425.2 ENSG00000266441 ZNF772 LINC02372
ENSG00000268784 RCN1 TXNL4A KYAT3 LOC105371899 TMPRSS3 AC025539.1 LINC01549 ENSG00000226445 OGFRL1 IL17B UBE2U AL157904.1 GANAB NCAPD2 INTS8 WDR47 STX16 PTGES3L ZBTB24 HOOK2 TLCD4 AL358473.1 PPIP5K2 APP-DT
AC091271.1 FTH1 NDUFA6-DT RN7SL3 LOC101928855 ENSG00000229291 ENSG00000256500 MYO1B-AS1 SLC1A2-AS2 MRPL32 ZWILCH KMT2B AP001432.1 CFAP90 L3MBTL2 LNCATV ENSG00000269476 FBXW9 LOC124905258 SNW1 OSTC LINC02106 APH1B DTX3L RBMS3
MAMDC2 GLDN AL034374.1 ENSG00000248351 AC104667.1 ACTR3C GPR107 SMIM14 DNAH12 THAP5 LINC02961 HEMK1 ATXN2 ZFTRAF1 CHRNA7 CAPN10 AC067930.1 NR3C2 TPRG1L AC092117.1 REXO2 TNS2 H3C10 ENSG00000230310 TOPORS
TMEM216 SART3 CACNB3 RFXANK RBM10 NEUROD4 REPS1 ZNF606-AS1 TLL2 AC004771.4 UPP2 C6orf47 RUFY4 TTC9C HNRNPH1 ANK2 RNU6-925P POLR1C THBS1 IRF2 ENTPD4 COA6 WIPF1 CACNB4 DNAJC15
EDN3 AL356441.1 C5AR1 HYOU1 NDUFA10 RPS19BP1 TCF24 CRYBG2 RPL23 KCMF1 MIS12 ENSG00000272896 DCDC1 CREB3 CYTIP ATR NUCB2 ENSG00000251151 AC092168.2 CRTC1 E2F4 FAM193A AL109976.1 PSMD11 RPL23AP11
CA13 ARHGAP31 AL359711.2 SLC44A2 SMPD1 APC LHX9 MIR3188 DENND1A ZNF573 FMC1 CFAP77 AC018358.1 LRPPRC SLC27A1 FOS L3MBTL3 SRSF8 GLRA2 GOLGA7 GPX3 SHISA9 FAF1 GTPBP1 TMEM168
INTS4 MT-TV KDM1B AC091493.1 LOC100129434 GHITM GBP3 ENSG00000244561 MED6 DGKQ NOL4L MOGS JUND EXTL1 PDE1B CTNNAL1 ACSL6 AC074050.2 LGSN ONECUT1 ABTB3 NR2C2AP ENSG00000268107 PDE4DIPP6 ZFP62
EBAG9 CFAP96 AC010632.1 ZNF213-AS1 ARHGEF2-AS2 SCRT2 APOE CDC14B ENSG00000232624 LYPLAL1 BRK1 ACTG1 ANKRD65 ECEL1P2 CLINT1 AC096666.1 AC024451.4 SPACA9 AL160291.1 MYO3B-AS1 PIK3R2 ENSG00000226425 TMEM165 PDS5B ERBIN
MCM7 TC2N SERPINB10 KAT7 H2AC11 ZNF182 ZNF10 IL7 SLC71A3P GTF2H4 KRABD4 ZHX2 UBE2T TYW1B DTX1 POLR1H PAM16 PHYHIP LAMC1 BAP1 TPRG1LP1 GOSR1 LINC01177 AC015813.1 PSKH1
STEEP1 AC022706.1 MYHAS ARMC8 HYI-AS1 BTBD18 RPS27 ENSG00000271187 PRR15 DYNLT4 ENSG00000260233 RPL21P37 SMARCC1 ENSG00000235021 HOXB13 ZFC3H1 ENSG00000250529 ENSG00000226074 ENSG00000280359 HSPB9 ENSG00000253217 ADAP2 MYF5 H3C5P POMC
NHSL2 UBXN2A RAET1G MEX3C ZNF211 PIGW SMC2 RHOQ OAF NUSAP1 AC009097.4 PDXDC2P-NPIPB14P HORMAD2 RNF169 CSGALNACT2 ENSG00000242337 SLC5A3 LINC01124 STAG2 GTPBP6 PHB1 VPS26A MYH11 PRADC1 PBDC1
LRP3 CUL9 KCTD21-AS1 RPS4Y1 GRIN2C LRIG1 MTPN GNG12-AS1 RAB3A KCNK10 GDA CDKN3 KREMEN1 MCM3AP INTS14 AL020994.1 MYC AL353732.1 SNORD13 ENSG00000269107 POGK NDUFV2 SALL1 NRF1 ENSG00000279063
MRAP2 CDK8 GNRH2 SIRT5 CIT LINC01278 NRG4 AC022182.1 C6orf89 MAFB BRD7P7 RNF13 CCNL1 ENSG00000283580 ANAPC2 NUDT15 CDC23 BCAR3 KCTD11 P2RX6 RNASEH2A NUTM2A-AS1 LUZP1 ANKFY1 CUL7
ENSG00000236172 LARS2 ENSG00000279357 TRAF6 FBXO2 SNORD2 THAP3 DPH5-DT WASHC5 H2BC18 PTH1R B3GNT2 AHI1 ENSG00000258325 PDXK MC5R PIK3IP1 CFLAR-AS1 AL358933.1 DET1 RNU6-652P SACS ANK3 AC092802.2 LINC01089
RGS9BP NKX3-1 FXR1 ANKRD13C COMMD4 BNIP1 MAP3K8 C11orf98 SEMA4F FAM107B ENSG00000196605 MACROD1 PLSCR4P1 RNASEK FTO RBM34 WHR1 JOSD2 KCNK1 STX17 SRI MCM3 MMADHC KIF2A PLPPR1
ZFAND5 LRRC3B APBB2 MGST2 CCR10 F2R IL12B ENSG00000263873 GRPR PTGR2 LUCAT1 TRMU ENSG00000278773 DCTD UBR5 TMEM256 H2BC16P PRPF39 TUG1 RNU4-9P ENSG00000234026 SLC23A2 SLC25A46 BAMBI NEDD1
YDJC NFE2L1 LRRC63 ENSG00000229694 TMEM259 RNF19B NOA1 SUMO1 SEMA6A-AS1 MIR6790 ENSG00000229539 PRKCA CRLS1 WDR73 KMT5B ATXN7L2 BUB3 ENSG00000228548 SKA1 NDFIP2-AS1 ZNHIT3 ENSG00000273062 H3P32 ENSG00000262304 SIK2
LPCAT1 CDCA4 ETFBKMT KAT2A ENSG00000235363 MED8 ENSG00000257271 ENSG00000205464 TUBA1B ENSG00000225715 TJP1 PWWP2A FAM222B CCN2 OXR1 LINC03100 ENSG00000260443 ABCB1 ENSG00000283142 PMM1 RPS6KC1 ALG3 GCC2 SNORD13P3 AC004233.2
ST3GAL4 LINC01902 CHGB SUPT3H THY1 TDG RNU1-2 PRAC1 STRA6 ERFE SMC1B SESTD1 TTLL13 INPP5B RPS28 DRG2 CAMTA1 B4GALT7 CPSF3 AP000879.2 ABCD2 FLT3 RTKN2 AC022098.4 SCGN
ZNF708 LINC02875 RPS23 C1orf50 STOM GPR85 LOC101928053 DPH1 MIR4446 RPL36P7 ENSG00000198211 SLC25A15 SETDB2 PHLDA2 GATC STAR ENSG00000275157 FNIP1 CARF SNN ENSG00000258457 PANK2 SLC5A9 LBX2 NUDT8
LOC124903931 LEO1 MGRN1 HSD17B12 AC008522.1 WTIP SAXO4 MYOCOS LMO3 SNX29P2 RNU5E-6P LOC105376892 MIR3664 PIM2 BBIP1 CAPS2 TMEM238 GPR137C ATN1 R3HDML TSPAN5 FIBP HAUS6 LMBRD1 TCL1A
HNRNPAB PRR15L MRPL40 SERPINB1 BLOC1S3 ZAR1L CLTCL1 MTERF3 GART NUP43 NXN USP5 MBNL1-AS1 MYRIP CWC22 AC034206.1 MRPS28 FEM1B CAV1 CEP97 LZTS1-AS1 BRD1 LGALS3BP LINC01108 ZNF285
AP005436.3 HARS1 LNCOG SAMM50 CASTOR1 RNU6-173P ACBD7 ENSG00000261553 POLE3 HNRNPA2B1 CSPP1 LINC03014 DHRS4L2 NUDT16L2P TACC3 IGLV3-12 NTHL1 TMC7 PTPRT-DT NID1 TRAIP ENSG00000281566 LOC102723413 TFR2 ENSG00000228438
AC079610.1 UBXN10-AS1 PPM1J EIF3D PSMA6 B9D2 KLF2P4 ZNF230 AL583722.2 ARPC1A PRX MON2 ENSG00000271190 SOCS2 OTOG DDX5 RNY4P9 PRDM12 BICD1 LINC02980 RPS19 SLC25A29 ITFG2-AS1 GEM RPL34
PRSS12 ENSG00000261029 ZNF431 SEPTIN9 HIPK1-AS1 INO80C CROT CPT1A SH3BP2 AK1 ELK4 ATP2C1 EPHX1 ENSG00000248092 LIX1 PRDM2 MID1 AC114956.3 ARHGAP32 MIR548AQ CARD10 TIPRL PTPA ZNF74 ANO3
LMF2 HAGLR MAD2L1BP PLXNB1 MAPKAPK3 RPL39L AC007952.4 ENSG00000270421 ZMPSTE24 ARL6 STAT4 ENSG00000272865 C21orf58 MAP1LC3B NBAS HMGCS1 TENM4 LINC02369 R3HCC1L MEF2C-AS1 MIDEAS-AS1 PTEN MON1B SLC5A6 SDK1
CLDN14-AS1 AC005332.4 KIF20A CIB1 TEP1 VWF TRAJ31 ENSG00000253720 ZDHHC13 AC107373.2 ENSG00000225234 ANO2 MTCO1P55 MOB1A DNAJC14 ENSG00000272459 TMEM35B TP53RK PRR36 MIR325HG PATL1-DT TNFRSF25 WSB1 LIN9 CA2
LINC00467 AC021491.1 MTFR1 NR2F1-AS1 HNRNPA0 ENSG00000280129 RAD51C VAMP7 CA12 OTOP3 CDC42SE2 HMGN3 ANKDD1A ENSG00000259738 CSNK1A1 EREG AKR1E2 GPATCH8 SLC43A1 RSPO2 PURG AC010680.1 FGD5-AS1 LOC100132659 ENSG00000257847
ERI3 ENSG00000231113 CDC34 MIR1322 SYNPO2 FABP5 TFPI2 ENSG00000279491 TSC22D2 AL162724.1 NAP1L3 COMMD5 MYO15A HOXA3 HERC4 ENSG00000255121 LTBP1 ANKRD1 COTL1 ENSG00000259863 NSMAF SLC61A1 TMEM94 EXOC1L PAIP2
OR8G2P ROCK1 LINC01101 POLI IP6K1 ZNF724 CTSD METTL26 SLC46A3 EXTL3-AS1 GLCE COPS7B SH3RF1 GRM7 DACH2 FBXO11 EVX1 TIFA FZD5 BTBD17 ENSG00000231547 TMEM178B FOXM1 TEPSIN KCTD12
EPHX2 HISLA CDC42EP2 ZFAT RECQL5 GIT1 USP27X-DT ENSG00000254760 ENSG00000227398 ADAM11 MCOLN3 RNA5SP499 AC010719.1 PDE1A TINAGL1 NARF-AS2 SIRAL1 LINC00943 FIGNL2-DT MPP1 PCGF1 STAM ATF7IP2 MIR5087 RNF217
DBR1 GOLGA8A MCM8-AS1 SDHAP2 RAPGEF2 CDKN1A LINC01716 STX16-NPEPL1 BCL2L2-PABPN1 NR2F1 TARS2 NUDT17 AMDHD1 RNA5SP259 FLT1 ZFP3 MIER1 UBE2K IKBKB EFEMP2 INHA ABHD8 ENSG00000269961 ENSG00000232756 CSK
ILF3-DT ANPEP ENSG00000264575 TAOK1 HLCS BRF1 H2BC15 LRRC4 ENSG00000259347 TRAM2-AS1 LAD1 RPL41 ENSG00000206145 FRG1 ENSG00000272146 ENSG00000272921 CD99 VPS37B ALDH4A1 LINC02408 ZNF561-AS1 TUFM VPS52 ENSG00000267598 PLEKHA8
MTIF3 FGFRL1 SMAD2 PDIK1L SLC25A40 PDS5A CNGB3 GRIA3 ZBTB38 BRD10 ENSG00000188185 NR0B1 AP000757.2 CFAP20DC OGFR PFAS UQCC3 HSPB6 CDC6 CDV3 SSNA1 DRC9 ZNF688 CSAD ENSG00000280571
KDM7A-DT ARRDC3-AS1 NDST3 DUSP8 DRAM1 ARPC5L SEPTIN4-AS1 ANKRD34C-AS1 EFNA1 APC2 ENSG00000259354 ENSG00000185168 ENSG00000251161 EVI5L ANKRD40 SOX9 AXDND1 DMRTA2 EXOG C17orf107 AC025946.1 CHD9 EN2-DT CEBPA-DT MIR548X2
TAF2 SMG9 ENSG00000226580 HEXD ENSG00000264845 ENSG00000280122 SF1 MIR378D2HG SNHG5 VAC14 C12orf76 TBC1D8B CREBRF ANKRD50 ENSG00000256248 AC113398.2 TDRD12 TNK2 MIPOL1 AC068790.6 CNOT8 GLO1 NUDT21 URGCP KCTD15
GRIA1 VCAN KDF1 TTC27 GPR83 ENSG00000225165 H3C8 PALM2 ENSG00000243495 PARP1 AL139424.1 SNAI3-AS1 ENSG00000237525 ANXA3 LY6G5C MIR4780 NELFE LOC105370061 RNASEH1 TTC13 BACH2 ENSG00000270562 SNRPD1 TRIM5 FOXD3
FAM184B AC090360.1 COL4A6 PRXL2C AC099524.1 ZDHHC5 NUF2 PRDM4 PRR14 CSNK1D ENSG00000235522 LINC01022 TMEM123 STARD5 RASGRP3 FPGS SERPINA1 SPEG KDM4D ESR1 MGAT2 EIF5B RAD1 NCK1-DT ENSG00000249240
PIERCE2 EIF4EBP2 BTBD8 RRM1 ORC5 TGIF1 FGFR1 SYNJ2 RFC2 TMEM87B LOC105376944 ENSG00000213076 EDNRA IFNAR1 AP1G1 RAET1E-AS1 ANAPC13 RNU5F-2P CNIH4 LOC780529 ELAPOR1 ENSG00000259342 BMPR1B MIR3663 ENSG00000273571
ENSG00000255432 GNA12 NEU1 LRIG3 TEX53 LOC124904580 ITGA9-AS1 SF3B4 NUP88 ZBTB44 JPT1 ARFIP1 IKZF5 TSPAN17 FAR2-AS1 PSME4 RPL5 NFIX ETV6 ENSG00000255958 CDK10 CRTC2 RN7SKP118 PKN3 TPRKB
H3P36 RNA5SP481 ENSG00000237945 PITX2 AURKAIP1 STRIP1 TSC2 MIR124-2HG RANBP3-DT GUSBP11 TRPA1 PRKAR2B DNAH1 ZNF670 AC112219.1 C10orf143 YAP1-DT GET1 RHOT2 USPL1 LARP1 ENSG00000271192 LINC02609 MT-CO2 RRS1
LOC105371083 ENSG00000255663 CD2BP2 SDAD1P1 TBC1D8 RGMA ENSG00000278045 DBI CELF6 ENSG00000227934 LINC01234 TMEM178A TRIP10 LGR5 BPNT1 ABHD2 SMYD1 PSMA2P3 SLC66A3 RN7SKP103 HNRNPDL ATP13A1 KATNAL2 SPG21 PRKAB2
LPAR6 SLAIN1 CHD1 AC134043.2 MCM9 ZPBP EFHD1 THBS2 OGFOD1 ECI1 FIGN NSMCE1-DT RNU6-813P ENSG00000240793 SLC75A1 PML SLC22A5 TMEM220 RBM15B RPL10A SLC35F3 CD300LB RAB35 HYI ENSG00000271099
ENSG00000261717 SLC35E4 WWOX LAS1L DGKZ ZNF512 GAMT NDRG2 DAP Metazoa_SRP FALEC ZNF711 LOC101928924 TSGA10IP ENSG00000282728 MYEF2 MZT2A ARAP2 SEMA3C ENSG00000272657 GASK1A TMEM132A C14orf132 POMT1 IDO2
MRPS21P5 MTSS1 ENPP4 ENSG00000270332 ADAMTS10 ENSG00000241146 RELA RAB40C ARF3 CCP110 POC5 SGK3 KCTD10 ANKRD26 ARHGAP1 INSM1 AGO1 AC012404.2 ZNF714 KANSL1 H3C11 PRDM10-DT MRPS18A XRCC6 ABCC5-AS1
TPRX1 RNF166 MLF1 RNU1-133P ENSG00000229766 BCAM KANSL2 AC093904.4 RPL17P19 CASP10 TMF1 SOX13 ICAM1 CTNNBIP1 ZFP30 AL445288.1 ENDOG ENSG00000254483 ATP8B4 UQCRC2 LINC00867 FAAP20 HSPA12A-AS1 ADIPOR1 DHX9
INPP4B ARSG VPS8 NEK3 POLR2J4 FOXP4 ENSG00000231770 TOMM34 SPIRE1 LOC101927143 LINC00445 ALCAM ATF1 CHURC1 ENSG00000260101 ENSG00000242816 AC024619.2 TMEM214 ERO1A B3GALT5 ENSG00000270228 STIM2 FAM133B LINC02453 TNFAIP8
WLS CFTR ALDH3B1 TNPO3 SOHLH2 ENSG00000223725 MTCL2 BCORL1 ORMDL3 PPFIA2 DCAF11 INPP5K SEC61A1 MYO9B SLCO5A1 ENSG00000278592 GTPBP4 KLF7 ANKZF1 CCDC110 BRAF HMBOX1 PNKP EML5 ENSG00000253244
CEBPD ENSG00000259404 ZNF768 Z95114.4 DRAXIN AC026471.5 MANEA-DT NRAD1 FLVCR2 PCLO ENSG00000229473 AL592431.1 SSTR1 MINPP1 ENSG00000233203 RBP1 AL360012.1 ENSG00000273270 ZNF91 RPAP3 ZNF622 SGTA CHAMP1 ENSG00000264093 ENSG00000274864
LLPH ENSG00000230515 SLC4A7 ENSG00000259917 AL390856.1 TRBJ2-1 PHLDB2 GPRIN2 LOC101929494 AL136309.4 AC006483.2 IPCEF1 PRKN KBTBD8 CKB SLC39A7 CYP26B1 LINC01275 SCARB1 HTR1E DDX10 AL359878.1 SPEF2 STX11 LINC00881
